GO term: negative regulation of DNA recombination
Species: Caenorhabditis elegans
Database: Gene Ontology annotations
Description: Any process that stops, prevents, or reduces the frequency, rate or extent of DNA recombination.
Identifier: GO:0045910
Synonyms: down regulation of DNA recombination; down-regulation of DNA recombination; downregulation of DNA recombination
Parent terms: is a regulation of DNA recombination; is a negative regulation of DNA metabolic process
Regulates: negatively regulates DNA recombination
Child terms with annotated genes: negative regulation of reciprocal meiotic recombination (1); negative regulation of double-strand break repair via homologous recombination (1)
Aspect: biological process
Evidence codes: IBA biological aspect of ancestor

Genes annotated directly: involved in, IBA (8):
hil-1, hil-2, hil-3, hil-4, hil-5, hil-6, his-24, rtel-1

Further genes annotated to more specific terms (2):
- dpy-28 (Condensin complex subunit 1)
- ubql-1 (Ubiquilin)
